Organism: Homo sapiens
Source: miEAA, TransmiR Transcription factors precursor

microRNAs (6):
hsa-mir-10396a, hsa-mir-3648-2, hsa-mir-3654, hsa-mir-4477b, hsa-mir-8078, hsa-mir-8089

microRNA set: PBXIP1
